PFKFB4 (Homo sapiens): relations recorded in curated interaction databases

PFKFB4 interacts with ARL2BP (BioGRID) [PMID 33961781]; ARNT (BioGRID) [PMID 25974097]; BDH2 (BioGRID) [PMID 36115843]; CBFA2T3 (BioGRID) [PMID 25974097]; CCDC102B (IntAct/BioGRID) [PMID 32296183]; CDC23 (IntAct/BioGRID) [PMID 32296183]; CSNK2B (IntAct/BioGRID) [PMID 21900206]; FBXO28 (BioGRID) [PMID 36115843]; GADD45A (IntAct/BioGRID) [PMID 21900206]; GNG12 (BioGRID) [PMID 33961781]; GSK3B (IntAct/BioGRID) [PMID 21900206]; HIF1A (BioGRID) [PMID 25974097]; HNF4A (BIND) [PMID 14988562]; HNRNPL (BioGRID) [PMID 28611215]; LRR1 (IntAct/BioGRID) [PMID 32296183]; MAX (BIND) [PMID 12808131]; MYC (BIND) [PMID 12808131]; NXF1 (BioGRID) [PMID 22658674]; OBSL1 (BioGRID) [PMID 31343991]; PFKFB1 (IntAct/BioGRID) [PMID 32296183, 33961781]; PFKFB2 (BioGRID) [PMID 33961781, 36115843]; PFKFB3 (IntAct/BioGRID) [PMID 28514442, 33961781, 36115843]; PJA1 (BioGRID) [PMID 21461837]; PRKN (BioGRID) [PMID 35256949]; RRAS (BioGRID) [PMID 33961781].
PFKFB4 interacts with SLC2A8 (BioGRID) [PMID 33961781]; SMARCB1 (IntAct/BioGRID) [PMID 34591612]; TRIM67 (BioGRID) [PMID 36215168]; YWHAB (IntAct/BioGRID) [PMID 28514442, 33961781]; YWHAE (BioGRID) [PMID 35271311]; YWHAG (IntAct/BioGRID) [PMID 28514442, 33961781]; YWHAH (IntAct/BioGRID) [PMID 28514442, 33961781]; YWHAQ (IntAct/BioGRID) [PMID 28514442, 33961781]; YWHAZ (IntAct/BioGRID) [PMID 28514442, 33961781, 35271311]; ZRANB1 (BioGRID) [PMID 35944360].